Relations of Homo sapiens NPAT in MSigDB transcription factor motif sets, through Pathway Commons

NPAT has its expression controlled by DDIT3; E2F1; ELK1; GABPA; GABPB2; HNF1A; LEF1; NRF1; PAX4; TCF3.